# laryngeal disease

Organism: Xenopus laevis
Source: Alliance of Genome Resources disease annotations
Evidence codes: IEA electronic annotation

Pathological processes involving any part of the LARYNX which coordinates many functions such as voice production, breathing, swallowing, and coughing.

Associated genes (9):
- ercc1.L (excision repair cross-complementation group 1 L homeolog): implicated via orthology, IEA based on ERCC1 (Hsa)
- ptgs2.S (prostaglandin-endoperoxide synthase 2S homeolog): marker via orthology, IEA based on PTGS2 (Hsa)
- mmp9.2.L (matrix metallopeptidase 9 gene 2 L homeolog): marker via orthology, IEA based on MMP9 (Hsa)
- egfr.S (epidermal growth factor receptor S homeolog): marker via orthology, IEA based on EGFR (Hsa)
- gstp1.L (glutathione S-transferase pi 1 L homeolog): marker via orthology, IEA based on GSTP1 (Hsa)
- mmp9.S (matrix metallopeptidase 9 gene 1 S homeolog): marker via orthology, IEA based on MMP9 (Hsa)
- ptgs2.L (prostaglandin-endoperoxide synthase 2 L homeolog): marker via orthology, IEA based on PTGS2 (Hsa)
- egfr.L (epidermal growth factor receptor L homeolog): marker via orthology, IEA based on EGFR (Hsa)
- mmp9.2.S (matrix metallopeptidase 9 gene 2 S homeolog): marker via orthology, IEA based on MMP9 (Hsa)

Further genes annotated to more specific terms (67):
- traf6.L (TNF receptor associated factor 6 L homeolog)
- erbb4.S (erb-b2 receptor tyrosine kinase 4 S homeolog)
- ada.L (adenosine deaminase L homeolog)
- mmp2.S (matrix metallopeptidase 2 S homeolog)
- cxcl12.S (C-X-C motif chemokine ligand 12 S homeolog)
- ubr5.L (ubiquitin protein ligase E3 component n-recognin 5 L homeolog)
- slc29a3.L (solute carrier family 29 (equilibrative nucleoside transporter), member 3 L homeolog)
- cat.3.S (catalase, gene 3 S homeolog)
- foxl2.L (forkhead box L2 L homeolog)
- cat.2.L (catalase, gene 2 L homeolog)
- map2k4.S (mitogen-activated protein kinase kinase 4 S homeolog)
- tubb4a.S (tubulin beta 4A class IVa S homeolog)
- cat.2.S (catalase, gene 2 S homeolog)
- ada.S (adenosine deaminase S homeolog)
- cxcr4.L (C-X-C motif chemokine receptor 4 L homeolog)
- erbb2.L (erb-b2 receptor tyrosine kinase 2 L homeolog)
- socs1.S (suppressor of cytokine signaling 1 S homeolog)
- cdc73.L (cell division cycle 73 L homeolog)
- xdh.L (xanthine dehydrogenase L homeolog)
- ada.2.S (adenosine deaminase, gene 2 S homeolog)
- xdh.S (xanthine dehydrogenase S homeolog)
- socs1.L (suppressor of cytokine signaling 1 L homeolog)
- msh2.L (mutS homolog 2 L homeolog)
- slc29a3.S (solute carrier family 29 (equilibrative nucleoside transporter), member 3 S homeolog)
- mlh1.S (mutL homolog 1 S homeolog)
- rela.S (RELA proto-oncogene, NF-kB subunit S homeolog)
- cxcr4.S (C-X-C motif chemokine receptor 4 S homeolog)
- vegfa.L (vascular endothelial growth factor A L homeolog)
- kmt2c.S (lysine methyltransferase 2C S homeolog)
- cdkn1a.S (cyclin-dependent kinase inhibitor 1A S homeolog)
- map2k4.L (mitogen-activated protein kinase kinase 4 L homeolog)
- kmt2c.L (lysine methyltransferase 2C L homeolog)
- gstm1.S (glutathione S-transferase mu 1 S homeolog)
- cat.3.L (catalase, gene 3 L homeolog)
- foxl2.S (forkhead box L2 S homeolog)
- plcg1.L (phospholipase C gamma 1 L homeolog)
- plcg1.S (phospholipase C gamma 1 S homeolog)
- ercc5.L (excision repair cross-complementation group 5 L homeolog)
- erbb4.L (erb-b2 receptor tyrosine kinase 4 L homeolog)
- traf6.S (TNF receptor associated factor 6 S homeolog)
- gpx1.S (glutathione peroxidase 1 S homeolog)
- gpx1.L (glutathione peroxidase 1 L homeolog)
- gdap1.L (ganglioside induced differentiation associated protein 1 L homeolog)
- cttn.L (cortactin L homeolog)
- erbb3.L (erb-b2 receptor tyrosine kinase 3 L homeolog)
- ackr3.L (atypical chemokine receptor 3 L homeolog)
- ptger2.L (prostaglandin E receptor 2 L homeolog)
- ptger2.S (prostaglandin E receptor 2 S homeolog)
- xrcc1.S (X-ray repair complementing defective repair in Chinese hamster cells 1 S homeolog)
- cttn.S (cortactin S homeolog)
- wrap53.L (WD repeat containing, antisense to TP53 L homeolog)
- cat.L (catalase, gene 1 L homeolog)
- vegfa.S (vascular endothelial growth factor A S homeolog)
- matr3.L (matrin 3 L homeolog)
- cdkn1a.L (cyclin-dependent kinase inhibitor 1A L homeolog)
- matr3.S (matrin 3 S homeolog)
- erbb3.S (erb-b2 receptor tyrosine kinase 3 S homeolog)
- ubr5.S (ubiquitin protein ligase E3 component n-recognin 5 S homeolog)
- xrcc1.L (X-ray repair complementing defective repair in Chinese hamster cells 1 L homeolog)
- slc5a7.S (solute carrier family 5 (sodium/choline cotransporter), member 7 S homeolog)
- erbb2.S (erb-b2 receptor tyrosine kinase 2 S homeolog)
- cxcl12.L (C-X-C motif chemokine ligand 12 L homeolog)
- tubb4a.L (tubulin beta 4A class IVa L homeolog)
- cdc73.S (cell division cycle 73 S homeolog)
- rela.L (RELA proto-oncogene, NF-kB subunit L homeolog)
- ackr3.S (atypical chemokine receptor 3 S homeolog)
- slc5a7.L (solute carrier family 5 (sodium/choline cotransporter), member 7 L homeolog)

Identifier: DOID:786
Synonyms: laryngeal diseases; larynx disease; larynx diseases
Parent terms: is a Otorhinolaryngologic Diseases; is a upper respiratory tract disease
Child terms with annotated genes: amyotrophic lateral sclerosis type 21 (2); Vocal Cord Paralysis (3); Laryngeal Neoplasms (60); Voice Disorders (4)
